Organism: Danio rerio
Source: Gene Ontology annotations
Aspect: biological process
Evidence codes: IBA biological aspect of ancestor; IMP mutant phenotype

Genes annotated directly (1):
- pcdh18a (protocadherin 18a): acts upstream of or within, IMP PMID:18468594

Genes annotated directly: involved in, IBA (16):
- cdh1 (cadherin 1, type 1, E-cadherin (epithelial))
- cdh12a (cadherin 12a)
- cdh12b (cadherin 12b)
- cdh15 (cadherin 15, type 1, M-cadherin (myotubule))
- cdh2 (cadherin 2, type 1, N-cadherin (neuronal))
- cdh24a (cadherin 24, type 2a)
- cdh24b (cadherin 24, type 2b)
- cdh26.1 (cadherin 26, tandem duplicate 1)
- cdh28 (cadherin 28)
- cdh5 (cadherin 5)
- cdh7a (cadherin 7a)
- cdh8 (cadherin 8)
- cdhr5-rs (cadherin-related family member 5, related sequence)
- cdhr5a (cadherin related family member 5a)
- cdhr5b (cadherin related family member 5b)
- pcdh12 (protocadherin 12)

GO term: calcium-dependent cell-cell adhesion
The attachment of one cell to another cell via adhesion molecules that require the presence of calcium for the interaction.
Identifier: GO:0016339
Parent terms: is a cell-cell adhesion
